PMC8593586-mmc2.xlsx-LIN28A interactome-Unnamed 1 LIN28A
Homo sapiens, Enrichr library Rummagene transcription factors

Study: PMC8593586
Set type: gene sets mined from supplementary tables of open-access papers
Resource: https://rummagene.com/

Genes (910):
ATP5PD PSMD11 ZCCHC8 SF3B1 MRPL45 POP1 HNRNPH3 EEF1D MED18 RPS20 EIF3F GUF1 RPL8 HNRNPL PRKRA RBM4 DDX1 CPSF3 RBM45 YTHDF1 TUT7 COPB2 PHF12 PURA ZNF326
SNRPB2 COPB1 RPRD2 SPOP PAK1IP1 CNP ZC3H8 EIF6 NDUFA6 MRPL22 SRSF3 RSBN1 TJP1 DAP3 IRAG2 UNC45A HP1BP3 RPL23 MRPL39 U2SURP OTUB1 EEF1A1 LDHB POLR2H LDHA
ASF1B KPNA2 FARS2 ACTL6A FBLL1 PABPC4L SMARCE1 RBFOX1 OGDHL SNRPB FLNC ZFP91 UNC50 RTRAF SNRPN PFKP RPS17 HNRNPA3 HK2 SIN3B PRRC2C MYBBP1A GTF3C2 AACS BRIX1
PTK7 KATNAL1 TPPP APOBEC3B H2AC8 FUS PPP2R2A SUGP2 PABPN1 NOL10 RBM17 PRPF19 MRPS26 LTV1 SF3B3 MRPS7 MTMR14 L1TD1 ZNF48 DDX3X PPP2R1A RPS7 EIF3M GTF3C1 H1-4
RPL7A EIF2AK2 YTHDC1 RPS10 CIAO1 MRPL58 ACTA2 RSL1D1 RPL13 PRPF3 ZCCHC9 CDK13 PABPC4 IREB2 XRCC6 UPF1 SF3B2 PLRG1 FGD4 MTDH GLE1 DDX56 DDX41 SFPQ SRSF10
OTUD5 CDC5L GTF3C4 MRPS17 RBM5 RPL7 SRP68 RSBN1L MRGBP DEK EXOSC7 C4A BCKDHA POLR2D RPL24 HNRNPA0 RPL37A RPL15 RPL7L1 NOP16 GSN CAPZA1 MRPL1 POLR2A SRBD1
ELP1 HTT RPL37AP8 PPAN-P2RY11 MYH14 EXOSC2 EPRS1 NFYA MRPL20 NOP58 SRRT RPS25 PPAN MTERF3 H2AX CCDC137 EHMT2 HSPA8 MYH9 SRSF7 CSNK2A3 MRPL2 NUB1 UBA1 CLK3
MRPS28 DDX54 H2BC26 DYNC1H1 TRA2B ARID1A SUPV3L1 SETDB2 STAU1 HACD3 PAF1 ZNF770 LARP1B PPP2R3A SRSF4 SNRNP200 DHX8 TOP1 RPL5 H3-5 RCC1L EEF1A2 SPATS2 RRP12 MRPS18B
MRPL17 IDH2 PRMT5 MYH7 TRA2A ATAD3B RPL17 RBM10 H1-0 DDX39A MRPS9 KRI1 SNRPA1 NGDN ANK2 TGS1 HNRNPAB RBM15 RPS24 PUM1 RPL32 PUM2 SMARCB1 KYAT3 SKIC3
RPL18 PRMT1 MRPS18C PABPC3 SMARCD3 SNX9 BCAS2 ACTR1A SETD2 NOP9 PEG10 EIF3D FAM111A ETFA FXR2 UTP3 MRPS31 H1-2 TMA16 ZC3H4 LARP4B EIF3L MAGED1 MRPL4 RPL3
BYSL LRP2 NIFK GAPVD1 DSG4 RCC2 PSMD14 ABCF1 CDK1 ERLIN1 SNRPA MPHOSPH10 PRP4K KRT79 RPA2 FLNA BRWD1 ILF2 DHX30 TUBA1C RCN1 EIF3H RBM3 CHERP NUDT21
MRPL40 MRPL23 USP10 RSL24D1 TRAP1 NIP7 FAU EEF1E1 RPSA RRS1 RPS16 LRRC40 GNAI3 ERI1 POLR2J2 RPL21 TUBA1B IARS1 AIMP2 H2AC20 RPS15 NSA2 MRPS15 EIF3K RFC5
HNRNPC DHX15 EIF3C ACTB PARG RBM42 RPS27L PFKM H2AZ2 RPS6 EDEM1 SRP72 FAM120A SRSF12 RDH11 TTR H2AZ1 DYNLL2 ELAVL2 MRPL32 MORF4L1 SNRPD1 MRPL10 ANXA2 UBAC2
NOP14 UBR5 MATR3 PTCD1 EXOSC10 ANXA2P2 SRPK1 ERLIN2 PHF6 PDHB NOM1 POLR2E EIF3I AATF ATAD3C RPS4X ZNF668 MYH10 RPL29 DDX39B MRPS11 ALDH9A1 SNRPF AKAP8L RBFOX2
BRD8 ZNF768 CNN3 HNRNPUL1 H1-3 SNURF ELP3 ZNF275 SRPK2 HNRNPCL1 NONO LLPH CAPRIN1 SMARCC1 RPS27 RPS8 PPP2R2B AKAP8 ZC3H11B MRPL54 MRPL12 SLC25A13 AKAP13 SLX9 TUBB
DICER1 HNRNPH1 SOX2 CACTIN DDX5 MRPS24 RPL36A HSPA9 NUSAP1 CTBP2 FIP1L1 RPL9 GULP1 RPA3 MAT2A RPL11 MRPS35 CCAR1 MRPL46 SNRPGP15 MRPL50 POLR2B CMAS HJURP MRPL55
SF3B4 MRPL38 SUCLG2 SKIC2 H3C15 FUBP3 HSPA1A NOC4L FBL HNRNPA1 TUBB3 CENPV SOX1 POLR2G SUPT6H ZNF512 RRP15 PSMD2 ZNF346 SLC16A3 NEB RPS27A TUBB2A IGF2BP1 WTAP
POLR1G LSM14B MRPL47 GNB1 IMP3 THUMPD3 MTPAP APOBEC3F ERAL1 TUBA1A RO60 ZNF574 SSB U2AF2 GALK1 FASTKD2 MCM7 HNRNPH2 NCBP1 MOV10 MTHFD1L SEPHS1 CPSF6 RPL22L1 RPS14
MRPS2 TFG RBMX CASC3 SND1 PIP5K1A KRT8 YBX1 AKAP9 PRR3 HAT1 RPL19 PSMC6 XRN2 PRPSAP2 CSE1L DHX9 MRPS6 NSD2 PPP6R3 DHX36 CDKN2AIP RPRD1B TUT4 METTL17
LYAR LMNA ASF1A MTHFD1 RHEB H1-10 AKAP1 POLR2J3 RPL23A MRPL24 PCNA HNRNPA2B1 MAPK6 COL18A1 RPL4 DUSP11 HNRNPK RPL26 MRPL42 NDUFS1 HNRNPM DDX21 GPATCH11 RPRD1A GNL2
PPP2CB EPB41L5 DDX50 PRRC2A VMA21 HSP90AA1 RPL35A EBNA1BP2 DIS3L2 TAF12 H2AC12 ABT1 SART1 GLUD2 NAPA RBM28 SRSF5 NOMO2 RPS2 KRR1 SMARCD1 MRPL11 GLYR1 KRT75 PFKL
WDR6 EEF1A1P5 GRWD1 G3BP2 RPS5 KPNA6 AP2M1 ADAR PTPRF SPTAN1 RPL27 MRPL49 RPF1 SPOUT1 SMC4 ZFR LARP4 RBM39 TCOF1 ACTA1 HNRNPD C4B_2 DNAJA1 IDE SRSF6
DIDO1 ATP6AP1 RPL36AL EIF3G STAU2 LUC7L NFYC HMBOX1 ATP6V0C CAD KNOP1 DDX10 ATP5PO ZNF22 DNAJC9 ATP5MF BCL7A EIF4G1 H2AC18 HNRNPR NHP2 RPS11 SNRPG NKRF EIF3CL
NOMO1 H1-6 DDX24 ZNF629 TARDBP MRPL21 RPLP0 DPYSL2 MSI1 FTSJ3 PSMC4 NCBP3 MYL12A MRPL57 DDX28 TRIM71 CRNKL1 RRP9 RPS26 SS18 H2AC4 TAF15 GLUD1 GNB2 PHAX
PWP1 RPL6 CSNK2A1 NOP2 KDM5A EIF3B TUBB4B PHF10 PAIP2 ACACA MRPL27 MCM4 HNRNPF RFC2 DDX6 RALY PCBP2 MRPS30 RCN2 ZDHHC17 VARS1 FXR1 RPF2 NMRAL1 SLC25A4
POLR2J CALM1 DARS1 MSI2 GTPBP1 TRIM25 TNPO1 PRPSAP1 RPL26L1 RPSA2 NOC3L IPO4 ACTN2 MRPL16 MRPL13 USP28 SRSF9 SURF6 SNRPC REXO4 RARS1 ZNF638 RPS26P11 ZBTB49 CCT5
ATP5F1A CTCF NAP1L1 SRRM2 EIF3E TOMM70 NIN MRPL48 H3C14 C4B H1-5 PPP2CA H3C13 NPM1 LIN28B SRRM1 RPL12 RPL10A HSP90AA4P NOP10 DDX31 QKI AFDN H2AC7 KHDRBS1
NOA1 XPO1 ZBTB11 SRP14 PRDM10 NUCLEOLIN KHSRP QARS1 LARP1 ARID2 TUBB6 YBX3 HNRNPA1L2 PABPC1 CPSF4 WDR43 MEPCE H2AJ RPS13 APOBEC3G HSPA5 HNRNPUL2 PDCD11 GNL3 ILF3
NOP56 SYNCRIP MRPS16 MAP7D1 RPLP2 RUSF1 KIF16B MARS1 ATAD3A EMSY RBM4B RPL28 SIK3 RPL14 ELAVL3 HNRNPU ZNF672 BMS1 CHMP2A MRPS34 ZCCHC3 RBM19 RPS3 BUD13 TUBB2B
CDK12 NOL6 NCBP2L MEX3A MCM5 AIMP1 RFC4 NOC2L PRPF6 FLNB STK38 SMARCC2 DDX55 NOP53 RBBP4 STRAP MRPS10 RRP1B GNAI2 HNRNPCL2 MRPS22 MTREX DIMT1 GTPBP4 FMR1
MRPS14 MRPL28 HNRNPLL AGPS HNRNPA1L3 SCAF11 PFAS SNU13 IQGAP1 TARBP2 ZFP64 SCAF1 ZNF384 SRSF1 EXOSC3 THAP12 ARHGEF2 CHD7 DPF2 GRSF1 HNRNPDL RPL27A H3-3A RUVBL2 S100A14
RPL38 SP3 RPS19 NSUN2 MAK16 IGF2BP3 APOBEC3D MRPL15 RPLP1 NCBP2 PCBP1 TUFM ACTG1 MRPS27 SREK1 SPTBN1 TRIM28 XRCC5 IGF2BP2 TUBA8 DDX52 THUMPD1 NUMA1 MYL12B COPA
APOBEC3H STRBP NGRN MPO ZC3H11A NAT10 PTCD3 KPNA4 EXOSC6 PRPF8 METTL16 IPO5 MYL6 PA2G4 ATP6AP2 PPP2R2D DCAKD U2AF1 TSR1 DKC1 SLC25A3 RPL31 PHRF1 RPS15A CEBPZ
PURB XRN1 PTBP1 MRPL3 RPL36 RAE1 SMARCA4 RPS23 MTX1 PSMB2 FBF1 DHX57 RPL22 MRPL30 EIF3A TRPT1 NUDCD2 SPATS2L ATXN2L EFTUD2 TOE1 UCK2 MRPL9 H2AC19 MRM3
IDH1 RPS12 SNRNP70 RPLP0P6 G3BP1 FBXL18 GADD45GIP1 MRPS18A RPS29 NOB1 YTHDC2 RFC1 ARID1B RPS3A EEF1G HELZ EXOSC9 MYH4 LARP7 PRKDC DDX18 TRUB2 SMC2 ZCRB1 ATP5F1C
CTNND1 STT3B RPA1 KIF2A GATAD1 RBM34 NUP35 NOMO3 SCAF4 NARS1 CDK4 MRPS25 TXNL1 HNRNPCL4 RPS9 PUM3 CMSS1 RTCB CARM1 TMOD3 EP400 CCDC86 SMNDC1 CPSF1 ZC3HAV1
RNF2 UPF3B DDX47 NUFIP2 PSMD3 MSH2 FRG1 POLR2C PLOD3 DDX17
